Disease: Cleft lip or lips
Species: Homo sapiens
Database: DisGeNET, all sources
UMLS: C4321245
Class: Anatomical Abnormality

Score 0.1 to 0.3 (5):
TP63, IRF6, SLC2A1, TGFA, OFD1

Score below 0.1, mostly text-mined (73):
- MSX1 (msh homeobox 1)
- CALML3 (calmodulin like 3)
- CSRP3 (cysteine and glycine rich protein 3)
- COTL1 (coactosin like F-actin binding protein 1)
- MTHFR (methylenetetrahydrofolate reductase)
- TGFB3 (transforming growth factor beta 3)
- NECTIN1 (nectin cell adhesion molecule 1)
- RUNX2 (RUNX family transcription factor 2)
- FOXE1 (forkhead box E1)
- NHLH1 (nescient helix-loop-helix 1)
- CRNKL1 (crooked neck pre-mRNA splicing factor 1)
- BMP4 (bone morphogenetic protein 4)
- CDH1 (cadherin 1)
- PTCH1 (patched 1)
- CRISPLD2 (cysteine rich secretory protein LCCL domain containing 2)
- MIR497 (microRNA 497)
- ABCA4 (ATP binding cassette subfamily A member 4)
- BCL3 (BCL3 transcription coactivator)
- SLC31A1 (solute carrier family 31 member 1)
- DEFB1 (defensin beta 1)
- DMD (dystrophin)
- ELAVL2 (ELAV like RNA binding protein 2)
- EPHB3 (EPH receptor B3)
- ERBB4 (erb-b2 receptor tyrosine kinase 4)
- F13A1 (coagulation factor XIII A chain)
- FGFR1 (fibroblast growth factor receptor 1)
- FGFR2 (fibroblast growth factor receptor 2)
- FPGS (folylpolyglutamate synthase)
- GJA1 (gap junction protein alpha 1)
- GSTM1 (glutathione S-transferase mu 1)
- GSTT1 (glutathione S-transferase theta 1)
- MMP1 (matrix metallopeptidase 1)
- MMP9 (matrix metallopeptidase 9)
- NEK2 (NIMA related kinase 2)
- PAX9 (paired box 9)
- PDPK1 (3-phosphoinositide dependent protein kinase 1)
- RARA (retinoic acid receptor alpha)
- RBP4 (retinol binding protein 4)
- RFC1 (replication factor C subunit 1)
- RPE65 (retinoid isomerohydrolase RPE65)
- RPL5 (ribosomal protein L5)
- RYK (receptor like tyrosine kinase)
- CCL2 (C-C motif chemokine ligand 2)
- SLC19A1 (solute carrier family 19 member 1)
- TACC1 (transforming acidic coiled-coil containing protein 1)
- TBCA (tubulin folding cofactor A)
- TFAP2A (transcription factor AP-2 alpha)
- TGFB1 (transforming growth factor beta 1)
- THRA (thyroid hormone receptor alpha)
- TYMS (thymidylate synthetase)
- SUMO1 (small ubiquitin like modifier 1)
- UVRAG (UV radiation resistance associated)
- WNT9B (Wnt family member 9B)
- SMC1A (structural maintenance of chromosomes 1A)
- TTF2 (transcription termination factor 2)
- NTN1 (netrin 1)
- NR1D1 (nuclear receptor subfamily 1 group D member 1)
- MAFB (MAF bZIP transcription factor B)
- GADD45G (growth arrest and DNA damage inducible gamma)
- CKAP4 (cytoskeleton associated protein 4)
- VAX1 (ventral anterior homeobox 1)
- PHF8 (PHD finger protein 8)
- GREM1 (gremlin 1, DAN family BMP antagonist)
- TOX3 (TOX high mobility group box family member 3)
- DROSHA (drosha ribonuclease III)
- TBX22 (T-box transcription factor 22)
- HHAT (hedgehog acyltransferase)
- PDGFC (platelet derived growth factor C)
- WNT10A (Wnt family member 10A)
- COL21A1 (collagen type XXI alpha 1 chain)
- MIR16-2 (microRNA 16-2)
- MIR27B (microRNA 27b)
- MIR655 (microRNA 655)
